ZKSCAN4 (zinc finger with KRAB and SCAN domains 4)
Homo sapiens, DoRothEA, low-confidence levels D and E

Confidence scale: A (highest, curated) to E (lowest, predicted from motifs or co-expression)

Confidence E, positive mode of regulation (243):
ZNF554, COX18, OBI1, PEX11B, ZNF30, EXO5, SNX15, ZNF606, METTL13, MED9, CASP2, HPS3, ZNF671, GEMIN6, ZNF180, WDCP, ZFP64, ARMCX6, P2RY13, CSRNP1, BBS10, MBLAC2, ZNF43, MGME1, ZNF530,
DNAJC28, ING4, C1orf74, MRPS33, ASTE1, ZNF689, SLC37A4, OSGEP, ZNF112, JKAMP, ZNF175, MPPE1, C2orf81, PIGV, ZNF253, ZNF396, MANBA, CMTR2, EDRF1, ZNF572, ZNF623, ZSCAN26, TIPE2, DDIAS, ZNF225,
ZNF200, ZNF500, TMEM60, IFT70A, MED18, ZNF18, HFE, PLPP6, RTL10, ZWINT, ZBED8L, ZSCAN12, PIH1D1, PALB2, HYLS1, ZNF557, TFAP4, ADAP2, ZNF835, RWDD3, CD180, ZNF599, FASTKD3, RBM45, ZNF19,
NHLRC3, ZNF75D, MOCS3, HECTD3, ZNF696, DFFB, ZIK1, ZNF813, TLR6, BRF2, GIMAP6, BATF2, PDIK1L, RBM43, YAE1, TAB1, VMA22, PIGB, ZNF45, MAP10, MTHFSD, ZFP62, MAFF, METTL18, PAQR8,
ZSWIM3, WDR53, SUFU, AASDH, TIGD6, TRIM32, ZKSCAN3, JRK, ZNF391, ZNF792, ZKSCAN7, ZNF619, TTC9C, BLOC1S3, NAGPA, KBTBD7, KDM4A, ZNF691, ZNF212, RFESD, ZNF786, GLMP, VPS33A, MTERF1, CYB561D1,
RMI1, CPOX, NSL1, PIGM, BSCL2, ZNF616, BCDIN3D, ZNF561, GIMAP2, RAD51D, FRAT1, ALKBH4, TSSK6, ETAA1, RNF34, LTO1, CD4, ZNF816, CABP4, KCNJ5-AS1, IFFO1, VANGL1, SCNM1, ZNF646, ZNF701,
TMEM69, ABHD10, FAAP24, CCDC142, ZBTB6, DOLPP1, SLF2, FGD2, POLR2G, GTF2E1, SMUG1, INKA1, PHAF1, NME6, ZBTB34, ZFP3, PDCL, ZNF772, ZNF443, EHMT2, TEFM, ZNF101, SMG8, NFS1, PTCD2,
ZSCAN2, ZNF3, CCDC121, ZNF16, TMEM169, SKP2, MRPS14, NIF3L1, C10orf88, ZNF2, OARD1, HARS2, ZNF776, ZC3H10, FANCF, POLL, FAM217B, ZBTB14, TTC5, TIGD2, MRM2, LYSMD1, ZKSCAN5, ALG1, RTP4,
CLK2, KMO, ZNF79, PARS2, ZNF845, ZSCAN16, GMPR2, WDR5B, ZNF790, ZNF563, SCYL3, TCEANC2, ZNF780A, HENMT1, CYREN, THYN1, ZSWIM1, ZBTB39, SPDYE3, IFT70B, ZNF501, MRFAP1L1, CD84, ZNF174, ZNF624,
ZNF823, POC5, DBR1, ZSCAN25, FOSL2, ZNF85, KLHL9, RNF170, MSL2, GLT8D1, ZFP69, MCM9, NRROS, PGBD2, TACO1, TRAIP, ZBTB3, FKBP15
